# PMC5608510-elife-28482-supp3.docx-2-Supplementary File 3C Ingenuity Pathway Analysis Canonical Pathways Associated With Coregulator-Dependent AR Target Gene Sets AR

Organism: Homo sapiens
Source: Enrichr library Rummagene transcription factors
Set type: gene sets mined from supplementary tables of open-access papers
Resource: https://rummagene.com/

Genes (17):
BAG1, CAV1, CTNNB1, EP300, FHL2, HTATIP2, KAT5, KDM1A, NCOA1, NCOA2, NCOA3, PARK7, PKN1, SMARCA4, SMARCC1, STAT3, WDR77

Study: PMC5608510
